norethindrone
Homo sapiens, DSigDB

Evidence: PubChem bioassay activity

Targets (4):
- ESR1 (estrogen receptor 1): Potency 0.0217 uM; Potency 0.1096 uM; Potency 0.2371 uM; Ratio Potency (uM) 0.396585 uM
- NFE2L2 (NFE2 like bZIP transcription factor 2): Potency 24.3365 uM; Ratio Potency (uM) 25.2886 uM
- AR (androgen receptor): Potency 0.0015 uM; Ratio Potency (uM) 0.00223835 uM; Ratio Potency (uM) 0.00881713 uM; Potency 0.0095 uM
- NR3C1 (nuclear receptor subfamily 3 group C member 1): Potency 0.9771 uM; Potency 3.378 uM
